Organism: Homo sapiens
Source: Probes & Drugs

Targets (4):
- HDAC1 (histone deacetylase 1): biochemical pActivity 5.94
- HDAC3 (histone deacetylase 3): biochemical pActivity 6.18
- HDAC6 (histone deacetylase 6): inhibitor; biochemical pActivity 7.72
- HDAC2 (histone deacetylase 2): biochemical pActivity 5.84

Compound: HDAC6-IN-13
